# SigV iModulon

Organism: Bacillus subtilis 168
Source: iModulonDB, dataset modulome
Method: independent component analysis of an RNA expression compendium
Expression variance explained: 0.19%

Member genes:
- ydbO (BSU_04540): unknown [Inorganic ion transport and metabolism]
- ddl (BSU_04560): D-alanine-D-alanine ligase [Nucleotide transport and metabolism]
- pdaC (BSU_12100): polysaccharide deacetylase C [Carbohydrate transport and metabolism]
- pbpX (BSU_16950): penicillin-binding protein X [Defense mechanisms]
- iseA (BSU_18380): inhibitor of autolysins [Function unknown]
- yocK (BSU_19240): general stress protein [Signal transduction]
- yocL (BSU_19250): unknown [Function unknown]
- yocM (BSU_19260): unknown [Post-translational modification, protein turnover, and chaperones]
- yozO (BSU_19290): unknown [Function unknown]
- yokD (BSU_21630): unknown [Defense mechanisms]
- mmgD (BSU_24140): 2-methylcitrate synthase [Energy production and conversion]
- yqaC (BSU_26370): unknown [Nucleotide transport and metabolism]
- sigV (BSU_27120): [SW|RNA polymerase] ECF-type [SW|sigma factor] SigV [Transcription]
- rsiV (BSU_27130): anti-[SW|sigma factor] to [[protein|D04629D798E458AD538809BB2B150B7FA81D2C7E]] [Function unknown]
- oatA (BSU_27140): O-acetyl transferase [Lipid transport and metabolism]
- yrhK (BSU_27150): unknown [Function unknown]
- yrhJ (BSU_27160): NADPH-cytochrome P450 reductase
- fatR (BSU_27170): transcriptional repressor of the [[gene|3DA3FFB295F5513A220CB163994EE0F356C810E6]]-[[gene|4BA5214C441C6671CB7DAA3CACBCA5FC025BE0E6]] operon ([SW|TetR family]) [Transcription]
- yrhH (BSU_27180): unknown
- sacB (BSU_34450): levansucrase [Cell wall/membrane/envelope biogenesis]
- bcrC (BSU_36530): undecaprenyl pyrophosphate phosphatase [Lipid transport and metabolism]

Regulator: SigV
Category: Stress Response
Overlap with the known regulon: precision 33%, recall 33%
